Organism: Sus scrofa
Source: Gene Ontology annotations
Aspect: biological process
Evidence codes: IBA biological aspect of ancestor; IEA electronic annotation; ISS sequence or structural similarity

Genes annotated directly (5):
- SPI1 (Spi-1 proto-oncogene): involved in, ISS
- STAT5B (signal transducer and activator of transcription 5B): involved in, ISS
- STAT5A (signal transducer and activator of transcription 5A): involved in, ISS
- INPP5D (inositol polyphosphate-5-phosphatase D): involved in, IBA
- MMP14 (matrix metallopeptidase 14): involved in, IEA; ISS

Genes annotated directly: involved in, IEA (5):
ATP11C, CD27, PCID2, SYK, XBP1

Further genes annotated to more specific terms (1):
DDRGK1

GO term: positive regulation of B cell differentiation
Any process that activates or increases the frequency, rate or extent of B cell differentiation.
Identifier: GO:0045579
Synonyms: positive regulation of B lymphocyte differentiation; positive regulation of B-cell differentiation; positive regulation of B-lymphocyte differentiation; up regulation of B cell differentiation; up-regulation of B cell differentiation; upregulation of B cell differentiation
Parent terms: is a regulation of B cell differentiation; is a positive regulation of lymphocyte differentiation; is a positive regulation of B cell activation
Regulates: positively regulates B cell differentiation
Child terms with annotated genes: positive regulation of plasma cell differentiation (2)
